GO term: regulation of microtubule polymerization or depolymerization
Species: Xenopus tropicalis
Database: Gene Ontology annotations
Description: Any process that modulates the frequency, rate or extent of microtubule polymerization or depolymerization by the addition or removal of tubulin heterodimers from a microtubule.
Identifier: GO:0031110
Parent terms: is a regulation of microtubule cytoskeleton organization
Regulates: regulates microtubule polymerization or depolymerization
Child terms with annotated genes: negative regulation of microtubule polymerization or depolymerization (11); positive regulation of microtubule polymerization or depolymerization (6); regulation of microtubule polymerization (8); regulation of microtubule depolymerization (12)
Aspect: biological process
Evidence codes: IBA biological aspect of ancestor; IEA electronic annotation; ISS sequence or structural similarity

Genes annotated directly (3):
- ska1 (spindle and kinetochore associated complex subunit 1): acts upstream of or within, ISS
- ska3 (spindle and kinetochore associated complex subunit 3): acts upstream of or within, ISS
- stmnd1 (stathmin domain containing 1): acts upstream of or within, IEA

Genes annotated directly: acts upstream of or within, IEA | involved in, IBA (4):
stmn1, stmn2, stmn3, stmn4

Genes annotated directly: involved in, IBA (5):
- mapre1 (microtubule associated protein RP/EB family member 1)
- gas2l1 (growth arrest specific 2 like 1)
- mapre3 (microtubule associated protein RP/EB family member 3)
- mapre2 (microtubule associated protein RP/EB family member 2)
- gas2l2 (growth arrest specific 2 like 2)

Further genes annotated to more specific terms (19):
- map1s (microtubule associated protein 1S)
- map1a (microtubule associated protein 1A)
- spast (spastin)
- apc (adenomatous polyposis coli)
- slain1 (SLAIN motif family member 1)
- drg1 (developmentally regulated GTP binding protein 1)
- clip1 (CAP-Gly domain containing linker protein 1)
- ckap2 (cytoskeleton associated protein 2)
- inpp5j (inositol polyphosphate-5-phosphatase J)
- ankrd53 (ankyrin repeat domain 53)
- slain2 (SLAIN motif family member 2)
- map1b (microtubule associated protein 1B)
- clasp1 (cytoplasmic linker associated protein 1)
- camsap2 (calmodulin regulated spectrin associated protein family member 2)
- tbcd (tubulin folding cofactor D)
- camsap3 (calmodulin regulated spectrin associated protein family member 3)
- camsap1 (calmodulin regulated spectrin associated protein 1)
- apc2 (adenomatosis polyposis coli 2)
- bmerb1 (bMERB domain containing 1)
